Kanamycin Action Pathway
Homo sapiens, SMPDB, Enrichment Map gene sets

Identifier: SMP0000255

Genes (1):
- rplS
